ZNF114 (zinc finger protein 114)
Homo sapiens, ChEA3 tissue library, endocrine glands

Content: genes co-expressed with the factor in samples of this tissue

Co-expressed genes (300):
ALOX15 RP4-803A2.1 IGHVII-44-3 DAOA SLC6A4 FAM47B COX4I1P2 MTHFD2P2 HSPB2 HSPB2-C11orf52 CYP51A1P1 GAPDHP62 PHACTR3 H3P36 SLC7A10 RP11-613F7.1 RP11-797H7.1 KIRREL3 RP1-228H13.1 EEF1GP3 EEF1GP7 RP11-57C19.2 ARF1P2 IRGM RP11-111F16.2
NDNF GOLGA6L1 MTCO2P2 LDHAL6A ST13P15 RP3-403A15.5 HSPE1P10 AC092933.4 RP11-9D8.1 LTO1 SPATA31C1 RPS12P26 ITK DNAJC18 UBE2F-SCLY MDGA1 GLIPR1L2 SH2D3C TPK1 TMPRSS7 MPP4 CYP2R1 RPS27P29 CA6 PTK6
VWA2 PLEK2 PODNL1 SDR42E1 DENND2A TCF7L2 ANKUB1 MLKL SHISAL2A CCT8P1 ZNF670-ZNF695 RP11-544A12.5 CFAP20DC RP11-294O2.1 CADPS HHIPL1 SPNS2 SMIM11 CPT1C RP13-198D9.4 RASA2 PDE6A NPC1L1 RAB42 SPATA2L
NPM1P18 OR1AB1P REEP6 CMPK2 RP4-701O16.5 TMEM130 APOF TMC7 SLC30A3 ZFR2 PAQR7 ZBP1 PSMG4 DSN1 MAS1 FOLH1 ADGRF2P CYP20A1 ABCB9 CTF1 C5AR2 RP5-961K14.2 PPIL6 MTND5P9 DMBX1
DAPK1 NME4 LANCL3 TRIM46 NPM1P34 GNRHR2 MTND2P16 RPS4XP17 RP11-7D5.2 STAC2 CTC-543D15.1 ABHD1 RABAC1 CCDC196 HSPD1P6 ANAPC13 AP2S1 SIRPB2 REEP2 METTL16 NLRC3 C9orf72 PEAK3 RP11-515E23.1 MTCL1
TIMM10B LLPH RPL23AP74 RTBDN LYRM9 OPRD1 C2orf92 SERPINA10 RPL21P8 TMIGD2 GIPC2 CD3G ZNF366 PAOX BCL2L14 SNCAIP JTB RPL21P33 LYRM7 SCN3B ARHGEF28 TIGAR GID4 SPACA9 GEMIN2
POLR2J4 AP005901.1 NRN1L REXO1L1P KCNA7 TSPAN10 WNT9B RPL21P135 ZNF527 SEC14L4 PSMC6 GTPBP3 KLHL33 DYNC1I2 POLR3K MTND1P9 RCSD1 POU2AF1 ZNF879 STX5 NDUFB6 NAGPA UBE2V2 ACOT13 FBXO48
TMEM213 ZNF573 MRPS17P1 TMEM217 FTH1P3 GFRAL PRSS27 TCERG1 FAM227A PRND C6orf141 MAMDC4 SYT16 HERPUD2 ARMC10 LRRTM1 EIF4E2 NUP42 CTB-134H23.3 MGC2752 SPTSSA AC005281.1 RPP38 RPLP0P2 PEX16
ZNF583 AC004453.8 USP9YP4 LILRA5 LRP3 RP11-339B9.1 TMEM156 FMO3 RP11-804M7.1 FOXI3 TRIM7 TUSC3 EEF1A1P10 AL354828.2 EXOSC2 QNG1 CTRC BCL7A FSD1L AK7 MYO18A METTL22 DCAF16 AC098614.2 ZNF382
BEND2 KCNB1 PAK3 RP11-467J12.4 GALNT9 AP003068.18 AKIP1 FRMPD1 C3orf62 RNASEH2A TCF23 MTCYBP18 SLC45A3 SLC35E3 RHBG MTCO3P12 GPALPP1 ABCA17P GAPDHP68 LIN7B PDP2 ZNF19 POU6F1 SIDT1 RRP1
CCDC198 CXCR2 CARD14 BSND TMEM239 BAIAP2L1 TPRG1 GPR157 THOC5 DENND2C AUNIP ZNF551 CCL5 RP11-229P13.2 TYW5 NOL12 GAPDHP72 GJD2 WDR55 GPR173 ZNF554 JOSD1 TMA16 PTGES3L AC010886.2
STMN3 RP5-1000K24.2 TRIM14 SLC15A1 TP53INP2 ANKEF1 HMGB1P8 MTCO1P40 RGMA PPIE MTCO1P2 MTATP8P1 CYB5R4 RP11-553N16.1 FAIM EIF4EBP2 NAALADL2 PGM2L1 TAF3 CDHR4 LRRC28 ZNF7 LA16C-431H6.6 LHFPL5 RHBDD1
